# Abnormal Ureteric Bud Invasion MP:0010983

Organism: Mus musculus
Source: Enrichr library MGI Mammalian Phenotype Level 4 2024
Set type: genes associated with a phenotype
Resource: http://www.informatics.jax.org/

Genes (9):
Ctnnbip1 Gdnf Gfra1 Grem1 Ilk Itga8 Lrp4 Ret Sall1
